USP2-AS1 (Homo sapiens): relations recorded in curated interaction databases

USP2-AS1 interacts with ARIH2 (BioGRID) [PMID 36359803]; ATR (BioGRID) [PMID 36359803]; COX15 (BioGRID) [PMID 36359803]; CTSC (BioGRID) [PMID 36359803]; DCAF13 (BioGRID) [PMID 36359803]; DDX39A (BioGRID) [PMID 32393512]; ENO2 (BioGRID) [PMID 36359803]; FAAH2 (BioGRID) [PMID 36359803]; PCBD2 (BioGRID) [PMID 36359803]; PEX2 (BioGRID) [PMID 36359803]; PUS1 (BioGRID) [PMID 36359803]; RPSA (BioGRID) [PMID 36359803]; SPRR4 (BioGRID) [PMID 36359803]; STX10 (BioGRID) [PMID 36359803]; TP53I3 (BioGRID) [PMID 36359803]; TSC1 (BioGRID) [PMID 36359803].